TADA1
Homo sapiens, Harmonizome dataset Pathway Commons Protein-Protein Interactions

transcriptional adaptor 1. TADA1L is a protein subunit of the human STAGA complex (SPT3; (MIM 602947)/TAF9 (MIM 600822)/GCN5 (MIM 602301) acetyltransferase complex), which is a chromatin-modifying multiprotein complex (Martinez et al., 2001 [PubMed 11564863]).[supplied by OMIM, Apr 2009] (NCBI Entrez Gene Database, 117143)

Link: http://www.ncbi.nlm.nih.gov/gene/117143
Set type: interacting protein
Association: protein-protein associations from low-throughput or high-throughput protein-protein interaction data
Measurement: association by data aggregation

Genes (36):
- SUPT7L (SPT7 like, STAGA complex subunit gamma)
- KAT2A (lysine acetyltransferase 2A)
- PREPL (prolyl endopeptidase like)
- USP22 (ubiquitin specific peptidase 22)
- TRRAP (transformation/transcription domain associated protein)
- USP27X (ubiquitin specific peptidase 27 X-linked)
- KLHL23 (kelch like family member 23)
- TAF9 (TATA-box binding protein associated factor 9)
- TADA2B (transcriptional adaptor 2B)
- CNOT1 (CCR4-NOT transcription complex subunit 1)
- SUPT3H (SPT3 homolog, SAGA and STAGA complex component)
- POFUT2 (protein O-fucosyltransferase 2)
- DEDD (death effector domain containing)
- TAF5L (TATA-box binding protein associated factor 5 like)
- KIF7 (kinesin family member 7)
- ATXN7L2 (ataxin 7 like 2)
- ENY2 (ENY2 transcription and export complex 2 subunit)
- ATXN7L3 (ataxin 7 like 3)
- TAF12 (TATA-box binding protein associated factor 12)
- H3C15 (H3 clustered histone 15)
- SUPT20H (SPT20 homolog, SAGA complex component)
- KAT2B (lysine acetyltransferase 2B)
- SND1 (staphylococcal nuclease and tudor domain containing 1)
- CNOT10 (CCR4-NOT transcription complex subunit 10)
- TP53 (tumor protein p53)
- ATXN7L3B (ataxin 7 like 3B)
- TAF10 (TATA-box binding protein associated factor 10)
- HNF4A (hepatocyte nuclear factor 4 alpha)
- H3C2 (H3 clustered histone 2)
- UBC (ubiquitin C)
- SIRT1 (sirtuin 1)
- TAF6L (TATA-box binding protein associated factor 6 like)
- SGF29 (SAGA complex associated factor 29)
- SF3B3 (splicing factor 3b subunit 3)
- TADA3 (transcriptional adaptor 3)
- AASDHPPT (aminoadipate-semialdehyde dehydrogenase-phosphopantetheinyl transferase)
